Organism: Drosophila melanogaster
Source: Gene Ontology annotations
Aspect: biological process
Evidence codes: IBA biological aspect of ancestor; IDA direct assay; IGI genetic interaction; IMP mutant phenotype; ISS sequence or structural similarity

Genes annotated directly (3):
- CG32112 (uncharacterized protein): involved in, IGI with Taz PMID:40378955
- iPLA2-VIA (calcium-independent phospholipase A2 VIA): involved in, IGI with Taz PMID:19164547; ISS
- Taz (Tafazzin): involved in, IMP PMID:16855048; IMP PMID:19164547; IDA PMID:19416660; IDA PMID:19700766; 3 more

GO term: cardiolipin acyl-chain remodeling
Remodeling the acyl chains of premature (de novo synthesized) cardiolipin (1,3-bis(3-phosphatidyl)glycerol), through sequential deacylation and re-acylation reactions, to generate mature cardiolipin containing high-levels of unsaturated fatty acids.
Identifier: GO:0035965
Synonyms: cardiolipin acyl-chain remodelling
Parent terms: is a cardiolipin metabolic process
